GO term: regulation of cardiac myofibril assembly
Species: Danio rerio
Database: Gene Ontology annotations
Description: Any process that modulates the frequency, rate or extent of cardiac myofibril assembly.
Identifier: GO:1905304
Synonyms: regulation of cardiac myofibril development; regulation of cardiac myofibril morphogenesis
Parent terms: is a regulation of cell development; is a regulation of actomyosin structure organization; is a regulation of organelle assembly; is a regulation of supramolecular fiber organization
Regulates: regulates cardiac myofibril assembly
Aspect: biological process
Evidence codes: IMP mutant phenotype

Genes annotated directly (2):
- rnf2 (ring finger protein 2): acts upstream of or within, IMP PMID:34768802
- washc5 (WASH complex subunit 5): acts upstream of or within, IMP PMID:32417190
